# ZNF84 (zinc finger protein 84)

Organism: Homo sapiens
Source: ChEA3 tissue library, retina
Content: genes co-expressed with the factor in samples of this tissue

Co-expressed genes (300):
TIA1, ZNF117, DMTF1, TTC14, PNISR, C2CD5, CREBZF, SENP7, NSD3, NKTR, VASH2, SF3B1, SFPQ, CCNT2, MAPK8, CCDC14, HECTD2, TRIM24, PURG, NAA16, NWD2, HNRNPH1, CREB1, ZNF662, ZNF300,
MTERF2, PGAP1, CLK1, PTPRD, TMTC2, UBXN7, ZFP62, KMT5B, DPY19L2, KIAA0408, ANAPC4, SREK1, SORCS1, MAP3K7, TRMT13, CXXC4, PDE7A, MARCHF6, HNRNPDL, ADGRL2, ZNF248, FNBP1L, CCDC39, TNKS, MARCKS,
GTF2IP1, SOX2, GPM6A, CPSF6, SMARCAD1, WDR48, WDR19, TFDP2, LGR4, TRIM71, EPC2, PAX6, KIDINS220, CASD1, C9orf72, STOX2, RBM5, PTPRO, SOX4, OGA, SLC25A36, ZNF22, CNOT6, SESTD1, FAM76B,
MTF2, CCDC88A, MYB, C14orf39, PCDHB15, FUBP1, NR2C1, ANKRD10, LRRTM2, ERV3-1, LRRN3, TSTD2, CGGBP1, NHLRC3, MATR3, NAALAD2, PLPPR1, TMEM218, PTPRZ1, NR2C2, GRIP1, NCAM1, PCGF3, UBR5, TMTC4,
UHRF2, GTF2I, RNPC3, KLHL7, ZC2HC1A, SLC25A27, DACH1, ZNF704, ZBTB10, SPIN1, ZSCAN9, ARGLU1, SRSF11, ZKSCAN7, GRIA2, ZNF140, RNF144A, U2SURP, ARHGEF26, H3-3A, STON1, MAB21L1, PPIEL, SCN3A, TOP2B,
MED23, MEX3A, BHLHE22, SNRPGP10, NBPF12, PTMA, NSUN6, FUT9, ZBTB26, MAGI1, PHIP, RFX3, FAM13B, SNAPC3, EFCAB7, TRIM33, AGAP4, MOB3B, DCAF16, PLXNC1, C8orf44, HP1BP3, SPAST, CRACD, PPWD1,
AIF1L, BACH2, ARHGAP21, PBRM1, POU3F2, CDH12P2, KLF12, THSD7A, NR2E1, GTF2IP4, CSRNP3, PAN3, FAM117B, RP3-403A15.5, KLHL23, MASP2, CNR1, CUX2, SUPT20H, SLC4A8, RBBP4, RCOR3, DCTN4, MEIS1, RBPJ,
CELF2, RP4-635E18.9, DENND11, RP11-488L18.6, PHF20L1, RNF38, MBTD1, MLLT10, NEK3, UBXN2B, GTF2IRD2B, ADGRA3, NREP, CCT6A3P, ZNF454, CCDC34, ASCL1, HNRNPU, DTX4, LHX9, POGZ, ILDR2, SECISBP2, FNBP4, USPL1,
STMN1, TRIM45, CNTRL, RIMKLB, HMGB1, WDR27, ZNF189, ZNF655, MED28, JAKMIP2, ZSCAN26, RBM4B, CYP2C8, SRSF10, ZBTB39, DHX36, AADAT, CEP170, SEMA6A, TTC21B, HNRNPK, EPM2AIP1, GOLGA6L9, PHTF1, NEUROG2,
ZNF197, XPR1, EPHA5, REV1, SULT1C4, LZTFL1, MSANTD3-TMEFF1, DHX9, PUM2, RP11-213G2.5, C2orf68, ZNF3, KIF5C, RRN3P1, EMSY, RIMS3, SH3YL1, PRP4K, RP4-777O23.3, SSBP2, BCLAF1, OSGEPL1, ZNF608, RP11-480N24.4, AASDHPPT,
ZNF251, ZIC5, ZBED5, PTF1A, TRDMT1, FAM184A, EZH2, TRIM13, RBM12B, RBM8A, ZDHHC17, ZSWIM5, MSL2, TOX, NRCAM, YTHDC1, CCDC112, PRPF39, MYEF2, BEND7, LSM11, PRDM10, SLCO5A1, SEPSECS, AHSA2P,
ZNF10, BCHE, CYP4F25P, ZNF354C, HNRNPA3, NES, TMEM169, ZNF711, GLCCI1, ADGRB3, E2F5, RGS17, P2RY1, EIF4G2, SRGAP3, DCLK2, CEP290, ADAMTS18, EIF4A2, RORB, FAM184B, TRA2A, PHF10, ING3, GLI3
